# bounding membrane of organelle

Organism: Aspergillus nidulans FGSC A4
Source: Gene Ontology annotations
Aspect: cellular component
Further genes annotated only to more specific terms: 385
Evidence codes: IEA electronic annotation

The lipid bilayer that forms the outer-most layer of an organelle.

Genes annotated directly (2):
- ANIA_01973 (v-SNARE protein VTI1): located in, IEA
- vp16 (tethering complex subunit VPS16): located in, IEA

Identifier: GO:0098588
Parent terms: is a organelle membrane
Child terms with annotated genes: Golgi membrane (99); vacuolar membrane (135); endosome membrane (54); transport vesicle membrane (17); Golgi-associated vesicle membrane (15); coated vesicle membrane (30); endocytic vesicle membrane (3); rough endoplasmic reticulum membrane (7); microbody membrane (36); organelle outer membrane (57); cis-Golgi network membrane (3); endoplasmic reticulum-Golgi intermediate compartment membrane (4)
